Gene list: BL2455 (CALCOCO1)
Species: Homo sapiens
Database: Harmonizome dataset NURSA Protein Complexes
Set type: protein complex
Association: protein-protein complex associations by identification of protein in complex recovered using IP-MS
Measurement: protein complex by immuno-precipitation followed by mass spectrometry

Genes (53):
RALGPS2, CXorf49, ITSN1, EPS15, CDC5L, TPR, GTF2I, DDB1, LIMCH1, DSP, NOS1AP, NME1, TOP2A, AP3D1, RFC3, U2AF1, PCBP1, RIF1, KHDRBS1, RPLP0, DCD, TARDBP, TUBA3E, ZC3H13, TOP2B,
EPS15L1, SLTM, DDX50, IGFBP3, RPLP1, TUBB, CRACDL, ACTC1, ELAVL3, DENND1A, PARP1, TFE3, C1orf226, PCBP2, TUBA1B, RPL7, TUBA4A, RPS3A, HSP90AB1, EXOSC10, NPM1, LMNA, SCRIB, SPTBN4, EEF1G,
OSBPL5, ACTB, CALCOCO1
